Organism: Mus musculus
Source: MSigDB 2026.2.Mm, GO biological process

Members (23):
Becn1, Chmp1b, Vps28, Chmp2b, Chmp7, Stam, Pik3r4, Vps36, Vps4b, Chmp1b2, Chmp1a, Vps25, Vps4a, Chmp5, Ptpn23, Snf8, Chmp3, Chmp6, Chmp4c, Chmp2a, Chmp4b, Vta1, Becn2

Set: GOBP_LATE_ENDOSOME_TO_VACUOLE_TRANSPORT
late endosome to vacuole transport
Exact source: GO:0045324
